GO term: ADP-ribosylarginine-[protein] hydrolase activity
Species: Candida albicans SC5314
Database: Gene Ontology annotations
Description: Catalysis of the reactions: H2O + N(omega)-(ADP-D-ribosyl)-L-arginyl-[protein] = ADP-D-ribose + L-arginyl-[protein], and H2O + N(omega)-(ADP-D-ribosyl)-L-arginine = ADP-D-ribose + L-arginine.
Identifier: GO:0003875
Synonyms: ADP-ribosylarginine hydrolase activity; ADPribosylarginine hydrolase activity
Parent terms: is a hydrolase activity, hydrolyzing N-glycosyl compounds; is a catalytic activity, acting on a protein
Aspect: molecular function
Evidence codes: IBA biological aspect of ancestor

Genes annotated directly (1):
- CAALFM_C501200WA (ADP-ribose 1''-phosphate phosphatase): enables, IBA
